PMC9749186-13048 2022 1060 MOESM4 ESM.xlsx-Sheet1-significantly Up- And Down-Regulated Genes Between Matched Metastatic Foci And The Primary Foci Of Ovarian Cancer Patients
Homo sapiens, Enrichr library Rummagene signatures

Study: PMC9749186
Set type: gene sets mined from supplementary tables of open-access papers
Resource: https://rummagene.com/

Labelled up (90):
CPM, LRRC15, CREB3L1, COMP, TGFB3, CFD, THBS4, FABP5P3, LSP1, MMP9, DPT, GREM1, CHGB, SCGB2A1, GDF6, P4HA3, ECEL1, PIGR, LEFTY2, ANGPTL4, BGN, C1QTNF5, CTHRC1, FAP, ADAM12,
SIGLEC11, MFRP, COL5A1, WIPF3, COL8A2, TNC, ACKR3, ALKAL2, CD300LB, STAR, FABP5, PCOLCE, COLEC12, C1QTNF6, F2R, ITGA11, LOX, SIGLEC10, PPP1R1A, ECM1, SFRP2, FBLN2, SAA2, KIF26B, CILP2,
HTR3A, ADAMTS2, SCGB2A2, MGLL, TMEM119, LOXL2, SORBS1, GJB2, DGAT2, KLHDC8A, LPL, TGFBI, CEBPA, ISM1, CDH5, COL11A1, AOC3, LOXL1, NR4A2, FNDC1, CILP, CPE, TENM3, EPYC, CALML5,
KCNIP2, SLC19A3, MFAP2, CRISPLD2, FN1, SLC37A2, MOXD1, SAA1, FBP1, GATA4, NPC1L1, NPNT, SCUBE1, SIGLEC16, COPZ2
